complete embryonic lethality between somite formation and embryo turning
Mus musculus (genes given as human orthologs), Harmonizome dataset MPO Gene-Phenotype Associations

death of all organisms of a given genotype in a population between somite formation and the initiation of embryo turning (Mus: E8 to less than E9) (Mammalian Phenotype Ontology, MP_0011097)

Link: http://www.informatics.jax.org/searches/Phat.cgi?id=MP:0011097
Set type: phenotype
Association: gene-phenotype associations from phenotyping studies of knockout mice
Measurement: association by various assays depending on phenotype

Genes (72):
PDCD10, XRCC1, NR6A1, CYFIP1, GLUL, NODAL, TBXT, GPX4, DIDO1, FBXL5, HTT, QKI, TRAIP, BMP5, TXNRD1, CRIPT, BRCA2, MYBL2, RBPJ, SLC40A1, POLD1, POLG2, PIKFYVE, IPPK, ALG5,
LIAS, RAC1, HSD17B12, FGFR1, SNAI1, DYNC1H1, UGDH, TRIM33, SUZ12, HMGCR, ASH2L, CPAP, TLN1, ERCC3, CHRD, SERPIND1, EZH2, POLG, ZFR, HYOU1, MTAP, CENPU, METAP2, SF1, VEGFA,
VPS41, PRICKLE1, ACLY, NR4A3, EPB41L5, TWNK, PHB2, ETS2, GATA4, PIK3CB, HK2, PTK2, NCKAP1, COPS3, ADNP, EIF2S2, ZBTB17, MAP1B, S100A8, TPT1, LRPPRC, NUP133
